# behavioral response to nicotine

Organism: Macaca mulatta
Source: Gene Ontology annotations
Aspect: biological process
Evidence codes: IEA electronic annotation

Any process that results in a change in the behavior of an organism as a result of a nicotine stimulus.

Genes annotated directly: involved in, IEA (4):
CHRNA3, CHRNA5, CHRNB2, CHRNB1

Identifier: GO:0035095
Synonyms: behavioural response to nicotine
Parent terms: is a adult behavior; part of response to nicotine
